Phenotype: inviable after spore germination, single or double cell division, arrest with single nucleus
Species: Schizosaccharomyces pombe
Database: PomBase single-locus phenotype annotations
Description: A phenotype in which a spore germinates to produce a cell of normal morphology that undergoes one or two rounds of cell division, and all cells produced arrest the cell cycle with a single nucleus and then die.
Identifier: FYPO:0003759
Synonyms: inviable following spore germination, single or double cell division, arrest with single nucleus; inviable germinated spore, single or double cell division, arrest with single nucleus; lethal after spore germination, single or double cell division, arrest with single nucleus
Parent terms: is a mononucleate vegetative cell; is a inviable after spore germination, single or double cell division; is a inviable after spore germination, without cell division, cell cycle arrest
Child terms with annotated genes: inviable after spore germination, single or double cell division, arrest with cut (4); inviable after spore germination, single or double cell division, arrest with aseptate mononucleate cell (1); inviable after spore germination, single or double cell division, arrest with septated mononucleate cell (2)

Genes whose perturbation gives this phenotype (1):
- cdc48 (AAA family ATPase CDC48): cdc48delta (deletion, microscopy) PMID:15507118

Further genes annotated to more specific terms (4):
cut2, orc5, pol1, smc5
